Familial Partial Lipodystrophy Type 7
Homo sapiens, Rat Genome Database disease ontology annotations

Identifier: DOID:9001140
Synonyms: FPLD7; LCCNS; Lipodystrophy with Congenital Cataracts and Neurodegeneration; PARTIAL LIPODYSTROPHY, CONGENITAL CATARACTS, AND NEURODEGENERATION SYNDROME
Parent terms: is a familial partial lipodystrophy; is a cataract; is a Nervous System Heredodegenerative Disorders
Evidence codes: IAGP association of genotype and phenotype

Genes annotated directly (1):
- CAV1 (caveolin 1): IAGP from ClinVar; IAGP from OMIM; IAGP from ClinVar PMID:25356970; 2 more
